# Barth syndrome

Organism: Xenopus laevis
Source: Alliance of Genome Resources disease annotations
Evidence codes: IEA electronic annotation

A 3-methylglutaconic aciduria that is characterized by dilated cardiomyopathy with endocardial fibroelastosis, a predominantly proximal skeletal myopathy, growth retardation, neutropenia, and organic aciduria, particularly excess of 3-methylglutaconic acid and that has material basis in mutation in the tafazzin gene on chromosome Xq28.

Associated genes (1):
- tafazzin.L (tafazzin, phospholipid-lysophospholipid transacylase L homeolog): implicated via orthology, IEA based on TAFAZZIN (Hsa)

Identifier: DOID:0050476
Synonyms: 3 methylglutaconicaciduria type 2; 3-methylglutaconic aciduria type 2; 3-Methylglutaconicaciduria Type II; 3-methylglutaconic aciduria type II; BTHS; cardioskeletal myopathy-neutropenia syndrome
Parent terms: is a 3-methylglutaconic aciduria; is a X-linked recessive disease; is a congenital heart disease; is a syndrome; is a lipid metabolism disorder; is a Multiple Abnormalities
